Organism: Caenorhabditis elegans
Source: WormEnrichr library Coexpression Predicted GO Biological Process 2018
Set type: genes predicted for the term from their co-expression with genes already linked to it

Genes (200):
aars-1, aars-2, abce-1, abcf-3, agef-1, ahcy-1, alkb-8, apc-1, atad-3, atl-1, atp-2, cars-1, catp-6, cct-4, cdc-48.2, chc-1, clk-2, cogc-4, copa-1, copb-1, copg-1, coq-8, cox-15, cps-6, cra-1,
cua-1, dars-1, ddb-1, ddl-3, dhod-1, dis-3, disl-2, drp-1, dyci-1, ears-1, eat-3, ech-5, eef-1A.1, eef-2, eelo-2, egl-45, ego-1, eif-3.B, elpc-1, erfa-1, erfa-3, erm-1, F25G6.9, F44E7.4, F46B6.6,
F46F11.1, F55F8.3, farl-11, fars-1, fars-3, fbf-2, fbxl-3, fem-1, fkb-6, fln-1, fzo-1, gars-1, gcn-1, gcs-1, gfm-1, gly-3, gmps-1, golg-2, gop-1, gsy-1, haf-3, haf-6, hmgs-1, hmt-1, hpo-29,
hsp-1, hsp-6, hsp-60, hsp-90, htp-3, iars-1, iars-2, ints-2, K02F3.12, K05C4.5, K10C3.5, kars-1, lars-1, lars-2, let-754, letm-1, mac-1, map-2, marc-6, mars-1, met-2, mppa-1, mppb-1, mre-11, mrps-15,
mrps-18B, msh-2, msh-5, msh-6, mtrf-1L, mut-14, mut-7, nars-1, nath-10, nduf-9, nol-6, npp-6, npp-9, nra-2, nrde-2, nsun-1, nsun-2, nuo-1, nuo-5, ocrl-1, pab-1, parg-1, parn-1, pars-1, phb-1,
phka-1, pitr-1, pmr-1, polq-1, ppgn-1, pph-5, prde-1, prg-1, prmt-5, psme-4, puf-12, qars-1, qns-1, R05D3.12, rack-1, rbd-1, rde-1, rde-12, rha-2, rme-8, rod-1, rpl-6, rpl-7, rplp-0, rps-3,
rps-4, rps-7, rpsa-1, rrf-3, rtel-1, sart-3, sdha-2, sec-23, skih-2, smg-3, smgl-1, spg-7, spl-1, sqd-1, T04A8.7, T05H10.1, T22D1.3, tag-151, tars-1, tat-3, tin-44, toe-1, top-3B, tpp-2, trpp-8,
tsn-1, tufm-1, tufm-2, uba-1, ubr-1, uso-1, vars-1, vha-7, vps-11, vps-16, vps-18, vps-35, vps-54, wars-1, wrn-1, xpd-1, xpo-3, Y45F10D.7, Y48C3A.20, Y53C12B.1, Y54E10A.11, Y54E2A.4, znfx-1, zyg-8, zyg-9

Gene set: translational elongation (GO:0006414)
